GPCRs other
Rattus norvegicus, Wikipathways, Enrichment Map gene sets

Identifier: WP409

Genes (61):
Taar3, Gpr132, Htr7, Rxfp1, Adgrl2, Grpr, Gpr17, Ntsr1, Or10a2, Ccr2, Lgr6, Adora2a, Or2a5, P2ry13, Gpr135, Prokr2, Or1n1, Taar2, Adora3, Ghrhr, Gpr88, Ccr5, Sstr2, Adra1d, Cxcr1,
Smo, Chrm2, Gpr18, Drd4, Taar5, Or1e1, Grm1, Gpr61, Hrh4, Htr2a, Gnrhr, F2r, Or3a1e, Adgrl3, Gpr176, Ptgfr, Chrm3, Cckbr, Grm8, Ltb4r2, Adgrg1, Rxfp3, Celsr2, Uts2r, Cnr1,
S1pr1, Ednra, Htr1f, Gpr183, Or2f1, Celsr1, Drd3, Or10a5, Fshr, Alg6, C5ar2
